Cell type: Light zone, Lymph node
Species: Mus musculus
Database: singleCellBase
Papers: Remodeling of light and dark zone follicular dendritic cells governs germinal center responses
Tissue: Lymph node

Markers, PMID 32424359 (10):
Bank1 Cd19 Cd74 Cd79b Cd83 Cd86 Cxcr5 Icosl Il4ra Syk
